MP_INCREASED_THYROID_STIMULATING_HORMONE_LEVEL
Mus musculus, MSigDB 2026.2.Mm, Mammalian Phenotype Ontology

greater amount of the hormone that stimulates the growth and function of the thyroid gland

Exact source: MP:0005135

Members (20):
4931414P19Rik, Dio2, Dio3, Duox2, Foxe1, Hoxa5, Ncoa1, Nkx2-1, Pax8, Runx2, Slc16a2, Slc26a7, Slc30a10, Slc5a5, Tg, Thra, Thrb, Tpo, Trh, Tshr
